Organism: Homo sapiens
Source: Harmonizome dataset GO Biological Process Annotations
Set type: biological process
Association: gene-biological process associations from curated gene annotations
Measurement: association by literature curation

Genes (27):
ADA, AURKB, BCL10, BCL6, BLM, BMP4, CCL5, CD27, CD74, DOCK8, FADD, FOXP1, GPAM, HIF1A, HSH2D, IDO1, IL2, IRS2, JAK3, MIF, NOC2L, PIP, PRKCQ, RAG1, RORC,
SLC46A2, TSC22D3

Gene list: negative regulation of lymphocyte apoptotic process
Any process that stops, prevents, or reduces the frequency, rate or extent of lymphocyte death by apoptotic process. (Gene Ontology, GO_0070229)
Link: http://amigo.geneontology.org/amigo/term/GO:0070229
